# malate transmembrane transporter activity

Organism: Bos taurus
Source: Gene Ontology annotations
Aspect: molecular function
Evidence codes: IEA electronic annotation; ISS sequence or structural similarity

Enables the transfer of malate from one side of a membrane to the other. Malate is a chiral hydroxydicarboxylic acid, hydroxybutanedioic acid. The (+) enantiomer is an important intermediate in metabolism as a component of both the TCA cycle and the glyoxylate cycle.

Genes annotated directly (2):
- SLC25A10 (solute carrier family 25 member 10): enables, IEA
- UCP2 (uncoupling protein 2): enables, ISS; IEA

Further genes annotated to more specific terms (1):
SLC25A11

Identifier: GO:0015140
Parent terms: is a C4-dicarboxylate transmembrane transporter activity
Child terms with annotated genes: oxoglutarate:malate antiporter activity (1)
